Organism: Homo sapiens
Source: miEAA, NPInter mature

microRNAs (152):
hsa-miR-1182, hsa-miR-1183, hsa-miR-1231, hsa-miR-1252-5p, hsa-miR-1253, hsa-miR-125a-3p, hsa-miR-125b-1-3p, hsa-miR-125b-5p, hsa-miR-126-3p, hsa-miR-1262, hsa-miR-1283, hsa-miR-129-2-3p, hsa-miR-139-3p, hsa-miR-141-3p, hsa-miR-146a-3p, hsa-miR-146b-3p, hsa-miR-147a, hsa-miR-148a-3p, hsa-miR-148b-3p, hsa-miR-150-3p, hsa-miR-151a-3p, hsa-miR-152-3p, hsa-miR-15a-3p, hsa-miR-15b-3p, hsa-miR-16-1-3p,
hsa-miR-1825, hsa-miR-185-3p, hsa-miR-186-3p, hsa-miR-187-3p, hsa-miR-193a-3p, hsa-miR-193b-3p, hsa-miR-194-3p, hsa-miR-195-3p, hsa-miR-1972, hsa-miR-198, hsa-miR-200a-3p, hsa-miR-204-3p, hsa-miR-2054, hsa-miR-211-3p, hsa-miR-2110, hsa-miR-2114-3p, hsa-miR-212-5p, hsa-miR-214-3p, hsa-miR-2278, hsa-miR-2355-5p, hsa-miR-23a-3p, hsa-miR-23b-3p, hsa-miR-29a-3p, hsa-miR-29b-2-5p, hsa-miR-29c-3p,
hsa-miR-302b-3p, hsa-miR-302d-3p, hsa-miR-30c-1-3p, hsa-miR-30c-2-3p, hsa-miR-3116, hsa-miR-3121-3p, hsa-miR-3125, hsa-miR-3135a, hsa-miR-3143, hsa-miR-3151-5p, hsa-miR-3153, hsa-miR-3154, hsa-miR-3155a, hsa-miR-3162-5p, hsa-miR-3163, hsa-miR-3174, hsa-miR-3176, hsa-miR-3179, hsa-miR-3184-3p, hsa-miR-3184-5p, hsa-miR-3190-5p, hsa-miR-320e, hsa-miR-326, hsa-miR-330-3p, hsa-miR-331-3p,
hsa-miR-335-3p, hsa-miR-338-3p, hsa-miR-33a-3p, hsa-miR-33b-3p, hsa-miR-345-5p, hsa-miR-362-5p, hsa-miR-370-3p, hsa-miR-373-3p, hsa-miR-380-3p, hsa-miR-384, hsa-miR-411-3p, hsa-miR-423-3p, hsa-miR-424-3p, hsa-miR-4257, hsa-miR-4264, hsa-miR-4268, hsa-miR-4270, hsa-miR-4271, hsa-miR-4278, hsa-miR-4282, hsa-miR-4283, hsa-miR-4288, hsa-miR-4298, hsa-miR-4299, hsa-miR-4306,
hsa-miR-4311, hsa-miR-4314, hsa-miR-4319, hsa-miR-432-3p, hsa-miR-4323, hsa-miR-4330, hsa-miR-4644, hsa-miR-488-3p, hsa-miR-494-3p, hsa-miR-497-3p, hsa-miR-500a-3p, hsa-miR-501-3p, hsa-miR-503-3p, hsa-miR-511-5p, hsa-miR-513a-3p, hsa-miR-514b-3p, hsa-miR-518d-3p, hsa-miR-518f-3p, hsa-miR-520c-3p, hsa-miR-526a-5p, hsa-miR-543, hsa-miR-548d-3p, hsa-miR-548q, hsa-miR-548t-5p, hsa-miR-548v,
hsa-miR-548x-3p, hsa-miR-570-3p, hsa-miR-590-3p, hsa-miR-592, hsa-miR-599, hsa-miR-608, hsa-miR-610, hsa-miR-615-3p, hsa-miR-632, hsa-miR-641, hsa-miR-654-3p, hsa-miR-663b, hsa-miR-670-5p, hsa-miR-6838-5p, hsa-miR-6893-3p, hsa-miR-7-2-3p, hsa-miR-760, hsa-miR-761, hsa-miR-762, hsa-miR-873-5p, hsa-miR-874-3p, hsa-miR-891a-5p, hsa-miR-892a, hsa-miR-92a-1-5p, hsa-miR-92a-2-5p,
hsa-miR-93-3p, hsa-miR-939-5p

microRNA set: HDGF
